Organism: Caenorhabditis elegans
Source: WormEnrichr library GO Biological Process AutoRIF Predicted zscore
Set type: genes predicted for the term from their co-expression with genes already linked to it

Genes (200):
acy-2, aex-3, afd-1, agr-1, ags-3, alr-1, amt-3, anoh-2, arrd-4, baz-2, bug-1, C05E11.3, C29H12.6, C34F6.9, C35E7.4, C52B9.8, cam-1, cbp-1, cdc-14, cdh-4, ceh-44, ceh-58, ceh-6, cest-19, cha-1,
chd-7, che-12, che-3, clh-2, cls-3, cnt-2, coh-1, cpna-5, daf-1, daf-19, daf-3, daf-4, daf-5, ddr-2, dgk-3, DH11.5, din-1, dip-2, dop-5, dpy-21, dsh-1, dyn-1, ebax-1, efn-4, egl-2,
egl-27, ehs-1, epc-1, F07A5.4, F10E7.9, F26F12.3, F28E10.1, F33G12.6, F46H5.4, F47G4.4, F53C3.5, F54C8.6, F54E4.3, flcn-1, fmi-1, fmil-1, frm-8, gei-8, glc-3, gogo-1, gpa-7, gpr-158, grk-1, hmr-1, hst-3.2,
jac-1, jip-1, jmjd-2, jnk-1, K05F1.6, K09F5.6, K10C3.4, kcnl-3, ksr-1, kvs-2, lad-2, lat-1, ldb-1, let-526, lim-4, lin-59, M02E1.1, M03C11.1, mab-20, madd-2, madd-4, magi-1, mapk-15, max-1, mbk-2,
mfsd-6, mgl-3, mig-38, miz-1, mtm-3, nca-2, ncam-1, ncx-3, nhl-3, nhr-1, nhr-20, nhr-4, nhr-71, nlr-1, nrx-1, nsy-1, olrn-1, pac-1, pde-3, pll-1, plx-2, pqn-41, prhg-1, ptp-3, ptrg-1,
qui-1, R04E5.8, rbf-1, rbr-2, rga-6, rgs-1, rgs-6, rpi-2, sad-1, sam-10, sax-3, sax-7, scpl-3, set-16, set-19, sipa-1, sma-9, snx-27, sol-1, sor-1, spat-3, spc-1, sul-2, sulp-1, sur-2,
syd-1, syd-2, syd-9, syg-1, T04C9.1, T10D4.6, T13A10.2, T14B4.8, T28B11.1, tag-180, tbc-8, ten-1, tol-1, tres-1, trk-1, trp-2, trpp-9, twk-2, tyra-3, ubc-17, unc-10, unc-103, unc-119, unc-16, unc-2,
unc-26, unc-40, unc-41, unc-70, unc-73, unc-79, unc-80, unc-86, vab-1, vab-15, vab-3, W03G11.4, wdfy-3, wnk-1, Y39G10AR.11, Y43F8C.3, Y50D7A.8, Y52B11A.4, Y54G2A.26, Y64G10A.7, Y73F8A.5, zag-1, zfp-1, ZK1307.7, ZK287.1

Gene list: negative regulation of cellular protein localization (GO:1903828)
